ZNF219 (zinc finger protein 219)
Homo sapiens, ChEA3 tissue library, cervix

Content: genes co-expressed with the factor in samples of this tissue

Co-expressed genes (300):
XYLT2, LMTK3, ZNF444, SLC37A1, PWWP2B, ZBTB7A, GAS2L1, VPS37B, CSNK1G2, CSK, RFX1, TBC1D10A, DEAF1, KLC2, RNF126, PIAS4, NDUFS7, DMPK, SOX18, EVPL, UBALD2, PITX1, RILP, PRR12, GAL3ST2,
PDK2, JUND, ZNF282, PPP1R9B, MAP2K2, SHANK3, MAST3, ESPN, MAP2K7, BAP1, LRP3, SIRT6, GRAMD1A, DPP9, LY6E, RP11-977G19.10, RITA1, ENKD1, ARL8A, RIPOR1, FLYWCH2, NR2F6, ZBTB7B, GAK, PAK4,
EPS8L1, LYPD3, LZTS2, FBRS, ZACN, ARHGDIA, RAB5C, DLG2, RARG, RNF166, SP2, MRPL4, KMT2B, SH3GL1, SPDEF, SERPINH1, CACFD1, AP1B1, PNPLA2, HRAS, HAUS5, FBRSL1, ISOC2, FOXO6, MCOLN1,
SIX5, RP11-80H5.5, ISL2, MAPKBP1, STRN4, DAGLA, TOLLIP, PHLDB3, WNK2, SCAF1, TINCR, SNX8, CEBPA, BICRA, TNK2, CBX4, HDHD3, SLC25A22, CYB5R3, RAB11B, MAP1S, BARX1, NFIC, EEIG1, ZNF628,
DOT1L, DDX54, MBD6, EFNA3, TMEM184B, CXXC5, TFAP4, PIP5K1B, NR1H2, CCDC85B, ADAMTSL5, CCL21, GDE1, ZNF316, EFNA2, OAF, MZT2A, HSPB1, DRD4, CBFA2T3, SIPA1, OTUD7A, AKAP8L, CDC42EP4, DUS2,
FBXL19, GRIN2D, NFKBIB, RTN4RL2, RALGDS, GNA11, ARHGEF19, ATP6V0C, KAT8, CLPTM1, SOX12, MMP15, MINK1, NICOL1, GTF3C2, CFAP410, RTN4R, CTU1, EPS8L2, STAT6, BAHD1, MIF, FLYWCH1, ALKBH7, FAAH,
PHLDA2, ORAI1, ZMIZ2, RBM38, RBM42, ASPHD1, SELENOO, BAHCC1, C1orf159, NAGPA, PTPN23, AC010646.3, ZBED1, PLIN4, TLX3, GADD45GIP1, NKX2-8, ATN1, MICALL2, AMH, AP2A1, SEMA3F, IQSEC2, MAZ, RP1-169K13.3,
FURIN, TCF3P1, CACNB2, LRRC26, POLR2L, XAB2, PLPPR2, RREB1, TJP3, OTX1, ZNRF2P1, HEY2, PRPF31, LTB4R, SAP25, UBE2O, GJD3, EHMT2, ZNRF2P2, MAP3K10, ATG4D, CALY, ANO8, NKX2-1, DOK1,
TAOK2, ODAD3, CACNG3, MIER2, MED25, BTBD2, DMWD, CTXN1, ADCYAP1R1, TMEM259, FAM53B, ZNF792, PCBP4, ZNF511, ZNF205, WBP2, GFER, TOMM40, DGKZ, SGCA, RAI1, SUV39H1, PVRIG2P, NHERF1, SNRNP70,
FOXB1, ZNF775, AC112497.1, PIK3R2, AMPD2, RP1-4G17.5, PHRF1, PRKCD, FAM174C, KXD1, VAMP2, MNX1, GDPD3, PTBP1, ZNF296, WHRN, CDH9, NRARP, NUDT22, TMEM120A, CDC42EP1, STUB1, MAU2, SHISA5, KCTD15,
TMEM160, MRPL41, ZNF629, ERF, MSX1, AL034550.1, FAM187A, NRGN, RNF44, PRKD2, SLC22A2, SSBP4, HPCAL1, ANK3, SYMPK, EXOSC4, MLF2, TMEM79, RNF220, PDLIM2, CPLX1, NOL4L, NOB1, GET4, DNAAF19,
PMF1-BGLAP, TMUB1, REXO1, CCNO, RAB35, COPE, HCN2, ATP6V0D1, FAM184B, RPL18, FAM117A, TLE5, MPST, CXXC1, PPP1R37, FOXL2, RP11-274B21.3, HOXB7, CCDC88B, CRTC2, RANBP3, PFN1, JMJD8, NECTIN2, SHROOM1
